microRNA set: 3-chloroallyl aldehyde dehydrogenase activity (GO:0004028)
Species: Mus musculus
Database: miEAA, GO Annotations indirect mature

microRNAs (6):
- mmu-miR-9-5p
- mmu-miR-19b-3p
- mmu-miR-362-5p
- mmu-miR-301b-3p
- mmu-miR-34b-5p
- mmu-miR-181a-5p
